Transcription factor: GMEB2 (glucocorticoid modulatory element binding protein 2)
Species: Homo sapiens
Database: ChEA3 tissue library, cervix
Content: genes co-expressed with the factor in samples of this tissue

Co-expressed genes (300):
PTBP1, REXO1, BCL9L, RAVER1, DCAF15, DVL1, ZNF282, SCAF1, PTPN23, NCLN, SF3A2, TMEM259, ZNF787, MAP1S, SLC2A4RG, ZNF628, MAP3K10, PRR14, NACC1, FBRS, U2AF2, PRRC2A, ZNF598, PITPNM1, OGFR,
XAB2, KLF16, FBRSL1, TRIM28, ARHGDIA, PPP6R1, DNAAF5, CDC42EP1, ZC3H3, TNK1, RNF44, SACK1H, HCFC1, TEAD4, NSMF, KHSRP, CSNK1G2, DAZAP1, VPS37C, CPTP, CACTIN, RAB11B, UPF1, R3HDM4, CDC34,
RNPEPL1, ATG4D, CLASRP, PRMT1, AXIN1, SAMD1, BTBD2, MBD6, PCGF2, ZBTB7B, SLC75A1, EMD, CHERP, DOHH, BAG6, NR1H2, ACD, SGTA, MAP2K7, NOC4L, ZYX, DOT1L, STRN4, PEX14, MINK1,
RAI1, SETD1A, AGAP3, ZNF653, PELP1, LIME1, MED25, ANKRD52, DHX37, NR2F6, CARM1, CAPN15, ZGPAT, FKBP8, DDX54, ELK1, SPINDOC, TRABD, TMUB1, ARRDC2, PTOV1, UNC93B1, RP4-583P15.15, POLD1, WDR18,
CHMP1A, RASSF7, SNRNP70, PPAN, ABCD1, MTA1, DGKZ, THOP1, POLR2A, TTLL12, CDR2L, NPRL3, GIT1, HSPBP1, TRIP6, NELFB, ERF, RPAP1, ARHGEF18, ATXN2L, CAMSAP3, SH2B2, IP6K1, COPE, JUP,
TCF3, PIP5K1C, PRR12, NFKBIL1, CSK, SCYL1, SPSB3, TAF4, TJAP1, ZMIZ2, SLC25A39, BRAT1, CORO1B, PCIF1, PHRF1, SRRT, AMH, UBE2O, RNF40, NLRX1, MRPL38, EEFSEC, B4GALT2, STARD3, SIPA1,
DDA1, NDOR1, C1QTNF12, MKNK2, SLC25A22, FSCN1, HDAC7, PLEKHN1, TSC22D4, CDIP1, RNF31, RANBP3, ANO8, RNF126, UBALD1, CLUH, MISP, MIER2, FPGS, RELA, POLR2E, GIPC1, CRTC2, ZNF865, SEPTIN9,
INO80E, PRICKLE3, DNM2, TRAF7, BICRA, WIZ, TBL3, SSBP4, FSTL3, ADRM1, SAP25, CTU2, GNA11, CCDC61, LYPLA2, B4GALT3, ZNF784, TMEM132A, PPDPF, PDLIM7, INTS15, STX1A, PRKCSH, YIPF2, CYBA,
UBE2M, DPP7, IFRD2, MPND, EPS8L2, GORASP1, TAF6L, SMARCA4, PLPPR2, STK11IP, DUS3L, ZNF768, MEN1, TMEM86B, INPP5E, MAFK, TYK2, RAB35, RAB40C, TSPAN4, KCTD5, MGAT4B, MOB2, GNB2, IMPDH1,
SH3GL1, MAML1, ZNF672, TFE3, RPL18, ADM5, RPUSD1, SLC19A1, DENND4B, MRPL4, TK1, PPP5C, PTGES2, PAQR4, KLC2, ADAT3, ULK1, RBM42, PIH1D1, MIDN, HSF1, POLDIP3, NR1D1, MTSS2, PWWP2B,
HMGA1, LRP5, PNPLA2, GRK2, CC2D1A, RIN1, AUP1, PFKL, MRPL12, BAX, FLYWCH1, SUPT5H, ATXN7L3, SETD1B, TESK1, VAC14, PPP4C, EIF3B, PUF60, NCOR2, SF1, PRCC, CDK16, DUSP9, RARA,
HPCAL1, DVL3, ST6GALNAC4, MEF2D, SBNO2, CASKIN2, GRIN2D, DDX39A, UBTF, ELF4, SOX13, ZC3H7B, PFN1, ADISSP, ARMC6, AGPAT2, SPPL2B, RHOT2, AP3D1, TMEM109, HSPB1, FAM174C, UBQLN4, ZNF837, NHSL3
